CTCF embryonic fibroblast mm9
Mus musculus, Enrichr library ENCODE TF ChIP-seq 2015

Set type: target genes near binding peaks of a transcription factor in ChIP experiments
Resource: http://genome.ucsc.edu/ENCODE/downloads.html

Genes (2000):
0610040F04Rik, 1300002E11Rik, 1500015A07Rik, 1700001L05Rik, 1700003G18Rik, 1700010I14Rik, 1700016L04Rik, 1700025N23Rik, 1700028E10Rik, 1700028I16Rik, 1700030J22Rik, 1700045H11Rik, 1700048M11Rik, 1700051A21Rik, 1700056E22Rik, 1700069L16Rik, 1700084E18Rik, 1700123O20Rik, 1700125G02Rik, 1810021B22Rik, 1810062G17Rik, 2010204K13Rik, 2310015A10Rik, 2310069B03Rik, 2410004B18Rik,
2410124H12Rik, 2610005L07Rik, 2610318N02Rik, 2810013P06Rik, 3110040N11Rik, 4632415L05Rik, 4930405A21Rik, 4930481A15Rik, 4930509E16Rik, 4930556M19Rik, 4930563E22Rik, 4930563M20Rik, 4930573O16Rik, 4931440P22Rik, 4933405D12Rik, 4933412E12Rik, 4933436E23Rik, 5430402O13Rik, 5430405H02Rik, 5430440P10Rik, 6430548M08Rik, 6820431F20Rik, 9330133O14Rik, 9530082P21Rik, 9930012K11Rik,
9930014A18Rik, A230070E04Rik, A230108P19Rik, A330035P11Rik, A330040F15Rik, A330048O09Rik, A630001G21Rik, A730008H23Rik, A830018L16Rik, AA387883, AA543186, Aaas, Aars2, Aatf, Abca14, Abca2, Abca3, Abcb4, Abcb6, Dcc, Abcd4, Abhd11os, Abhd14b, Abhd15, Abhd16a,
Abhd17b, Abhd18, Abhd6, Abtb1, Acbd3, Accs, Acer2, Ackr3, Acot2, Acot9, Acsl6, Actb, Adam17, Adamts15, Adamts7, Adamts8, Adamtsl5, Adap1, Adck5, Adcy2, Adcy7, Add2, Adgra1, Adora2a, Adpgk,
Adprhl1, Adprm, Adprs, Afap1l2, Agfg1, Ahdc1, Ahsa1, AI413582, AI506816, Aip, Aire, Airn, Akap12, Akirin1, Akr1b1, Alcam, Aldh16a1, Aldh5a1, Aldh7a1, Alg5, Alkbh2, Alkbh7, Alpl, Alx4, Alyref2,
Amdhd1, Amfr, Amigo3, Amph, Anapc2, Ank, Ankib1, Ankrd44, Ankrd46, Ankrd52, Ano1, Anp32b, Antxr1, Anxa5, Anxa6, Aox3, Ap1ar, Ap1s2, Ap4e1, Apba2, Apbb2, Apbb3, Apc, Api5, Apoa1,
Apol7a, Apoo, Apoo-ps, App, Appl2, Aqp3, Areg, Arhgap26, Arhgap39, Arhgdia, Arl15, Arl2, Arl8b, Armc5, Armcx1, Arpc3, Arpc5, Arrb1, Arvcf, Asap3, Asb6, Ascl4, Asf1a, Asns, Asph,
Asxl3, Atad2b, Atf1, Atg16l1, Atg16l2, Atl1, Atmin, Atp1b1, Atp5f1c, Atp5mc2, Atp5me, Atp5mj, Atp6ap1, Atp6v1d, Atp6v1g2, Atp7a, Atp8b5, Atxn1l, Atxn3, Atxn7l1, Atxn7l2, AV051173, AW495222, AW554918, B230208H11Rik,
B230217C12Rik, B230217O12Rik, B3galnt1, B3glct, B3GNT1, B4galnt1, B4galt6, Bacc1, Bace1, Bace2, Bag3, Baiap2, Bak1, Bambi-ps1, Batf3, Baz2a, Bbs12, BC003331, BC004004, BC022687, BC026585, BC030867, BC031181, BC049762, BC089491,
Bcan, Bcas2, Bcdin3d, Bcl2l1, Bcl2l13, Bcl7a, Bcl7c, Bclaf1, Bclaf3, Bdh2, Becn1, Bend6, Bhlhe40, Bicd1, Bicdl2, Bivm, Bmyc, Bnip3, Bod1l, Bola3, Boll, Brd7, Brix1, Brme1, Bsg,
Btbd6, Btbd9, Btc, Btg1, C030006K11Rik, C130060C02Rik, C130074G19Rik, C1qbp, C1ql2, C1ql3, C1ra, C1rl, C230035I16Rik, C330018D20Rik, C530005A16Rik, C920006O11Rik, Ca10, Ca13, Cab39, Cab39l, Cachd1, Cacna1i, Cacnb4, Cad, Cage1,
Calb2, Calhm5, Calm1, Caly, Camk2d, Camk2g, Capn1, Capn2, Capn5, Capns1, Carm1, Cask, Castor1, Catip, Catsper2, Catsper4, Cav1, Ccbe1, Ccdc117, Ccdc121, Ccdc122, Ccdc125, Ccdc126, Ccdc142, Ccdc150,
Ccdc177, Ccdc180, Ccdc182, Ccdc59, Ccdc6, Ccdc85a, Ccdc88a, Ccdc90b, Ccnt1, Ccser1, Cct7, Cd55, Cdan1, Cdc16, Cdc25b, Cdh11, Cdh22, Cdipt, Cdk14, Cdk5r1, Cdkl2, Cdkl5, Cebpa, Celf1, Celf5,
Cemip2, Cenpi, Cenps, Cep78, Cerox1, Cert1, Cetn4, Cfap276, Cfap43, Cfap46, Cfap52, Cfap58, Cgnl1, Cgref1, Cgrrf1, Chd1l, Chd9, Chek2, Chmp1b2, Chmp6, Chrm3, Chrna7, Chsy1, Ciao3, Ciapin1,
Cideb, Cimip5, Ciz1, Clcn4, Cldn1, Clec2d, Clec2h, Clk4, Cln5, Clpp, Clstn3, Clu, Cmtm6, Cmya5, Cnep1r1, Cnih1, Cnksr1, Cnnm1, Cnnm4, Cntn1, Cntnap1, Cntnap3, Coasy, Coch, Cog2,
Coil, Col27a1, Col6a2, Commd1, Comt, Comtd1, Cops5, Cops7b, Cops8, Coq9, Coro1c, Coro2b, Cotl1, Cox14, Coxfa4l3, Cpe, Cplx2, Cpne3, Cpne8, Cpsf1, Cpz, Cracdl, Crbn, Crebbp, Crebl2,
Crip2, Crisp2, Crispld2, Crlf3, Crls1, Crtac1, Crtc3, Cry2, Cryba2, Csnk2a2, Cstf2, Ctc1, Ctnna2, Ctns, Ctsa, Ctsc, Ctsf, Cuedc1, Cul5, Cxxc1, Cyb561d1, Cyb5r3, Ahrr, Cyp1b1, Cyp2u1,
Cyren, Cystm1, D2hgdh, D330050G23Rik, D5Ertd605e, D630033O11Rik, Dagla, Dapk1, Dapk2, Dazap2, Dbil5, Dbndd1, Dbndd2, Dcaf10, Dcaf11, Dcaf12l1, Dcaf6, Dclk1, Dcxr, Ddb1, Ddx18, Ddx20, Ddx21, Ddx28, Ddx41,
Ddx43, Ddx46, Ddx47, Ddx51, Def6, Cr2, Defb36, Dennd10, Dennd2d, Depdc1a, Derl1, Det1, Dgat2, Dgcr6, Dgkh, Dhfr, Dhodh, Dhrs13, Dhrs4, Dhx16, Dhx34, Dio3os, Dip2a, Dip2b, Diras2,
Disp2, Dkk1, Dnaaf4, Dnah7b, Dnai1, Dnajc11, Dnajc14, Dnajc15, Dnase1l3, Dner, Dnlz, Dnm1, Dnm3, Dnmbp, Dock9, Dop1a, Dpep3, Dph1, Dph3, Dph7, Dpp8, Dpy19l4, Drc2, Drd1, Dstyk,
Dtd1, Dtnb, Dtwd2, Dtymk, Dus2, Dusp10, Dusp11, Dusp12, Dusp28, Dusp3, Dusp5, Dvl1, Dync1li2, Dync2li1, Dynlrb1, Dysf, Dzip1, E130018N17Rik, E230016M11Rik, E330013P04Rik, Ebf2, Ecd, Echdc2, Ect2l, Edar,
Ednra, Eef2k, Eef2kmt, Eeig2, Efcab14, Efcc1, Efl1, Egfr, Ehd1, Ehd2, Ehd3, Eid2b, Eif2ak1, Eif2b4, Eif3g, Eif3i, Eif4a2, Eif5a, Eif5b, Elac1, Elavl4, Elmod1, Elovl1, Elovl6, Elovl7,
Emc8, Eml3, Enc1, Endov, Entpd6, Eogt, Ep300, Epb41l1, Epb41l4a, Epb41l4aos, Epdr1, Epha3, Epn2, Eps8, Eps8l2, Erbb2, Erc2, Erfe, Erich1, Erlin2, Ermp1, Ero1b, Errfi1, Esco1, Ess2,
Esyt1, Esyt2, Etv3, Eva1c, Exoc3, Exoc6, Exog, Exosc4, Exosc6, Exosc8, Ext2, Extl3, F730043M19Rik, Fa2h, Faap100, Fabp5, Fads1, Fads6, Faf2, Faim, Fam117b, Fam124a, Fam133b, Fam149b, Fam162a,
Fam168a, Fam171a1, Fam171a2, Fam171b, Fam181b, Fam199x, Fam20a, Fam217b, Fam220a, Fam222a, Fam241b, Fam3a, Fam3c, Fam43a, Fam53b, Fam98a, Fan1, Farp1, Fars2, Fau, Fbln7, Fbxl13, Fbxo17, Fbxo22, Fbxo3,
Fbxo34, Fbxo42, Fbxo47, Fbxo6, Fbxo7, Fcho2, Fes, Fgd6, Fgf7, Fhdc1, Fhip2a, Fignl1, Fitm2, Fkbp4, Flcn, Flii, Flnb, Flrt3, Flt3l, Flvcr1, Fmc1, Fmnl3, Fntb, Fos, Foxd1,
Foxd2, Foxe1, Foxred2, Fpgs, Fra10ac1, Fras1, Frg1, Frmd4b, Frmd6, Frs3, Fscn1, Fst, Fuca1, Fus, Fuz, Fxn, Fxr2, Fyttd1, Gaa, Gal, Galns, Galnt4, Galnt7, Gars1, Gata3un,
Gata6, Gatc, Gca, Gcc1, Gchfr, Gclm, Gcn1, Rgs16, Gdi1, Gdpd1, Gemin2, Gemin4, Get1, Gfer, Gfm1, Gfod1, Gfra1, Ggct, Ggt7, Ghrhr, Gimap8, Gipc2, Gipc3, Gipr, Gja4,
Gjb2, Gjc2, Gjd3, Glb1, Gle1, Gli2, Glipr1l1, Glis3, Glra1, Glul, Gm10069, Gm10190, Gm10549, Gm10584, Gm10825, Gm10941, Gm12359, Gm13031, Gm13271, Gm13283, Gm13286, Gm14204, Gm14379, Gm15408, Gm15612,
Gm15772, Gm16062, Gm16702, Gm18409, Gm20337, Gm20753, Gm20754, Gm3230, Gm3336, Gm5126, Gm6644, Gm6938, Gna14, Gnai1, Gnai3, Gnal, Gnas, Gnaz, Gng10, Gnpda2, Golga1, Golgb1, Golm1, Gorasp2, Gosr1,
Got2, Gpa33, Gpam, Gpat2, Gpi1, Gpr151, Gpr156, Gpr158, Gpr176, Gpr27, Gpr37, Gpr37l1, Gpr68, Gprc5b, Gprin3, Grb10, Grb14, Grem1, Grid1, Grik2, Grin1, Grin2b, Grin3a, Grk4, Grk5,
Grpel2, Gstm1, Gsto1, Gtf2h2, Gtpbp4, Guf1, Gulp1, Gxylt2, Gys1, H13, H4c3, Hacd3, Hadh, Haghl, Hars1, Hars2, Haspin, Hbq1a, Hbq1b, Hcn1, Hcn3, Hddc3, Hebp1, Hebp2, Hectd1,
Hecw2, Heg1, Hif1a, Hif1an, Hint1, Hipk3, Hjurp, Hmgn5, Hnrnph1, Hnrnpk, Hnrnpu, Hnrnpul1, Homer3, Hook2, Hoxa5, Hoxc10, Hoxd10, Hoxd3os1, Hp1bp3, Hps1, Hs1bp3, Hs3st1, Hs3st5, Hsd3b7, Hsp90b1,
Hspa12a, Hspd1, Htr7, Htt, Ibtk, Idh3g, Ier5l, Iffo1, Ifih1, Ifit2, Ift38, Ift46, Igdcc4, Igfbp4, Igsf11, Igsf9, Ikbkg, Ikzf3, Ikzf4, Il20ra, Il6, Ing5, Inpp5e, Insc, Insyn1,
Insyn2a, Ints1, Ints10, Ints11, Ints14, Ipo11, Ipo9, Iqcc, Iqgap2, Iqsec1, Irak1, Irak2, Irak4, Irf2bp1, Irf2bpl, Irf9, Irx3, Islr2, Isy1, Itga10, Itga2, Itga4, Itga8, Itga9, Itgb3,
Itpa, Itpr2, Itprid2, Jak2, Jam3, Jdp2, Jmjd4, Jpt1, Kansl1, Kat2b, Katnbl1, Kcnc4, Kcnh1, Kcnh4, Kcnj11, Kcnj4, Kcnj6, Kcnk13, Kcnk2, Kcnmb4, Kcnv1, Kctd18, Kctd6, Kctd7, Kctd8,
Kdelr1, Kdm1a, Kdm3b, Keap1, Khdrbs3, Kidins220, Kif22, Kif23, Kifap3, Kin, Kirrel1, Sco1, Klf10, Klhdc9, Klhl11, Klhl2, Klhl24, Kmt2e, Kmt5b, Krit1, Krtcap2, Ksr1, Kxd1, Kyat3, Lacc1,
Lama1, Lama4, Lamc3, Lap3, Laptm4b, Larp6, Ldah, Lgals3bp, Lhfpl7, Liat1, Limd1, Limd2, Limk2, Lims2, Lix1, Lmbrd1, Lmcd1, Lmtk2, Lnx2, LOC100861615, Loxl2, Lpar1, Lpar3, Lpgat1, Lpl,
Lrp10, Lrp3, Lrrc15, Lrrc20, Lrrc24, Lrrc36, Lrrc3b, Lrrc59, Lrrc7, Lrrc8a, Lrrc8c, Lrrfip1, Lrrk1, Lrrtm1, Lrrtm3, Lrwd1, Lsm11, Lsm4, Lss, Ltap1, Lypla2, Lyrm4, Lyrm9, Macrod1, Macroh2a2,
Magoh, Man1b1, Man2a2, Man2b2, Map2k1, Map2k7, Map3k12, Map3k20, Map3k5, Map3k8, Map4, Map4k5, Map7, Mapk14, Mapk1ip1l, Mapk3, Mapk8, Mapk9, Mapkapk3, Mapt, Marchf7, Marveld3, Mast1, Mat2a, Matcap1,
Matcap2, Matr3, Max, Mbd4, Mblac2, Mbnl3, Mc1r, Mc3r, Mcm3ap, Mctp1, Mdga1, Mdh2, Mdm2, Mdp1, Meaf6, Med12l, Med15, Med21, Med23, Med4, Mei4, Meltf, Mettl22, Mettl25, Mettl26,
Mettl5, Mettl8, Mfhas1, Mfsd6l, Mfsd8, Mgat5b, Mical3, Mien1, Mindy1, Mios, Mipep, Mir1199, Mir1247, Mir145a, Mir152, Mir187, MIR1940, Mir3086, Mir34a, Mir449a, Mir449b, Mir449c, Mir5107, Mir5122, Mir574,
Mir718, Miso1, Mix23, Mlh3, Mlkl, Mmaa, Mmgt2, Mmp14, Mnd1, Mob3b, Morc1, Morn1, Moxd1, Mpc2, Mpdu1, Mpped2, Mrap2, Mrc2, Mreg, Mrm1, Mrpl23, Mrpl34, Mrpl39, Mrpl49, Mrps12,
Mrps16, Mrps18b, Mrps2, Mrps25, Mrps33, Mrps28, Mrs2, Ms4a19, Msantd1, Msl3l2, Mt3, Mtag2, Mtcl2, Mtdh, Mtfmt, Mtfp1, Mthfd1l, Mthfd2l, Mthfsd, Mtif2, Mtmr1, Mtmr10, Mtmr6, Mtpn, Mtres1,
Mtus1, Mtus2, Mxi1, Mycbpap, Mydgf, Myg1, Myh11, Myo1b, Myo5a, Myrf, Naa16, Naa20, Naaa, Nabp1, Nabp2, Nae1, Narf, Nat8f4, Nav1, Nbn, Ncapd2, Ncapg, Ncbp3, Nceh1, Nck1,
Nckipsd, Ndor1, Ndrg3, Ndst2, Ndufa6, Ndufab1, Ndufaf2, Ndufaf4, Ndufaf6, Ndufb10, Ndufb7, Ndufc1, Ndufc2, Ndufs2, Necab1, Necab2, Necap1, Necap2, Nectin2, Nefl, Nek1, Nek3, Nell2, Nemp2, Neu1,
Nfs1, Ngfr, Nhlrc1, Nid2, Nifk, Nipa1, Nipsnap2, Nkain3, Nkd2, Nkiras2, Nle1, Nlgn1, Nme1, Nme3, Nmnat3, Nmt2, Nob1, Noc3l, Noc4l, Nol11, Nol7, Nol9, Nomo1, Nop10, Nopchap1,
Nova1, Nox4, Noxo1, Npc1, Npepl1, Nphp4, Npl, Nppc, Nptx2, Nqo2, Nr2c1, Nr2f1, Nr4a1, Tec, Nrarp, Nrep, Nrn1l, Nrxn1, Nsfl1c, Nsg2, Nt5c2, Ntng2, Ntrk1, Nuak1, Nudt17,
Nus1, Nxn, Nxpe3, Nxph3, Ocrl, Oga, Olfml3, Oma1, Onecut3, Or2bd2, Or52n4, Orc3, Osbp2, Osbpl6, Osbpl7, Osbpl9, Otos, Otud3, Oxa1l, Oxct1, Oxnad1, Oxr1, Oxt, P4ha1, Pafah1b2,
Pafah1b3, Paip2, Paip2b, Palm, Pals2, Pard3, Parl, Parm1, Paxbp1, Paxip1, Pbx4, Pcdha10, Pcdhac1, Pcdhga11, Pcdhga5, Pcdhga7, Pcdhgb6, Pcdhgb8, Pcdhgc3, Pced1a, Pcid2, Pcnt, Pcnx1, Pcp4, Pcsk6,
Pcsk7, Pde1c, Pdgfd, Pdgfrl, Pdlim5, Pdrg1, Pds5a, Pds5b, Pdss2, Pdzd9, Peg10, Peg13, Per2, Pex11b, Pfkl, Pgbd1, Pgghg, Phax, Phf11d, Phkg1, Phldb2, Phyh, Pidd1, Pigc, Pigh,
Pigo, Pih1d1, Pih1d2, Pik3c2b, Pik3r5, Pim1, Pink1, Pip5k1b, Pip5k1c, Pithd1, Pkig, Pak1, Pknox2, Plaat5, Plcb1, Plcb3, Plcxd1, Pld2, Plek2, Plekha2, Plekha4, Plekha8, Plekhg1, Plpp3, Plpp5,
Plpp6, Plppr1, Plscr3, Plxna2, Plxnb2, Pmaip1, Pmm2, Pmpcb, Pnisr, Pnpla3, Pnpo, Podxl2, Pofut1, Pofut4, Pold1, Polm, Polr1f, Polr2c, Rbp4, Polr2f, Rbp7, Polr2j, Polr3a, Polr3e, Pomk,
Pou2f1, Ppa2, Ppara, Ppard, Ppargc1b, Ppdpf, Ppef2, Ppif, Ppm1e, Ppm1f, Ppm1h, Ppm1l, Ppme1, Ppp1ca, Ppp1r12b, Ppp1r15a, Ppp1r3d, Ppp1r7, Ppp1r8, Ppp2r5b, Ppp3ca, Ppp6r1, Prdm1, Prdm8, Prdx3,
Prdx5, Prep, Prima1, Prkaa1, Prkag3, Prkce, Prkcq, Prmt3, Prnp, Prokr2, Prpf18, Prpf40b, Prr13, Prrc2b, Prrc2c, Prrg4, Prss35, Prss38, Prss41, Prss48, Prss50, Prxl2c, Psg16, Psma1, Psmc5,
Psmc6, Psmd11, Psmd6, Psmd8, Pstk, Pstpip1, Ptchd4, Ptgs2os, Pthlh, Ptpn7, Ptpn9, Ptprd, Ptpre, Ptprm, Ptpru, Ptprv, Pts, Pwwp3a, Pxn, Pxylp1, Qng1, Qtgal, R3hcc1, R3hcc1l, Rab10os,
Rab12, Rab20, Rab29, Rab2b, Rab32, Rab3ip, Rab4b, Rabggta, Rabif, Rad1, Rad17, Rad51ap1, Rad51d, Raet1a, Rai1, Ralgapb, Ranbp2, Ranbp9, Rapgef1, Rarres1, Rars1, Rars2, Rasa4, Rasal1, Rasgef1c,
Rasgrp1, Rasl11a, Rasl2-9, Raver2, Rbck1, Rbm17, Rbm24, Rbm43, Rbm45, Rbm48, Rbpjl, Rcbtb1, Rcc1, Rcc2, Rdh10, Rdh14, Relt, Repin1, Retreg2, Rex1bd, Rfc2, Rfc3, Rffl, Rflnb, Rgcc,
Rgs19, Rgs2, Rgs6, Rgs8, Rgs9, Rhot1, Rilp, Rassf4, Rint1, Riok1, Ripor1, Rmdn1, Rmdn3, Rnasek, Rnasel, Rnd1, Rnd3, Rnf113a2, Rnf135, Rnf14, Rnf141, Rnf144a, Rnf150, Rnf152, Rnf215,
Rnf216, Rnf217, Rnpepl1, Rnu11, Ro60, Rogdi, Romo1, Ror2, Ror1, Rora, Rpap2, Rpgr, Rph3a, Rpl10a, Rpl11, Rpl18, Rpl26, Rpl27, Rpl29, Rpl36, Rpl36a, Rpl38, Rpl5, Rplp0, Rpp14, Rprm, Rps11,
Rps15, Rps17, Rps20, Rps3a1, Rps5, Rpusd2, Rrp1, Rrs1, Rsad1, Rsbn1, Rsf1, Rspo2, Rtbdn, Rtca, Rubcnl, Rufy2, Rundc1, Runx1t1, Rusc2, Rwdd3, Ryr2, S100a1, S100a13, S100a6, S1pr1,
Saal1, Sacs, Sars2, Sat1, Saxo2, Sbk2, Scaf11, Scamp2, Scand1, Scap, Scaper, Scara5, Scarb1, Scarb2, Scly, Scn3a, Scn8a, Scpep1, Scrn1, Scrn2, Scrt1, Scx, Sdad1, Sdc2, Sdhd,
Sec11a, Sec24b, Selenoi, Selenom, Sema3f, Sema3g, Senp5, Septin7, Serinc3, Serpinb9, Sertad4b, Setd4, Setdb2, Sez6l, Aig1, Sf3a3, Sf3b2, Sfn, Sft2d2, Sfxn3, Sgce, Sgsm1, Sh3bp5, Sh3gl1, Sh3glb1, Sh3glb2,
Sh3kbp1, Shb, Shcbp1, Shisa2, Shisa3, Shisa5, Shisa6, Shroom1, Siah2, Sik3, Skic8, Slain2, Slc12a2, Slc13a5, Slc17a6, Slc19a1, Slc1a2, Slc20a1, Slc22a23, Slc22a4, Slc23a1, Gda, Slc25a22, Slc25a3, Slc25a37,
Slc25a38, Slc26a6, Slc27a4, Slc29a3, Slc2a1, Slc30a9, Slc31a2, Slc32a1, Slc35d3, Slc35e4, Slc35f1, Slc36a1, Slc37a1, Slc39a8, Slc48a1, Slc4a8, Slc50a1, Slc52a3, Slc6a15, Slc6a17, Slc6a2, Slc75a1, Slc9a1, Slx1b, Smad3,
Smap2, Smarcc2, Smarcd1, Smim1, Smim12, Smim8, Smpdl3b, Smyd3, Snap47, Snapin, Sncb, Snhg11, Snhg15, Snhg17, Snhg26, Snhg3, Snhg7, Snhg8, Snn, Snora17, Snora24, Snora47, Snord42b, Snord83b, Snrpd1,
Snrpe, Snx11, Snx16, Snx18, Snx33, Snx7, Sorcs2, Sorl1, Sox7, Spag1, Spag6, Spart, Spata3, Spata33, Spats2l, Spg7, Sphk2, Sphkap, Spire2, Spns1, Spock1, Spock2, Spop, Spred2, Spryd4,
Spsb4, Sqor, Srf, Srp9, Srsf5, Srsf7, Srxn1, Ssbp4, Ssna1, Sspn, Ssr4, St3gal5, St6gal1, St6galnac3, St7, St8sia6, Stag1, Stag2, Stat1, Steap1, Stip1, Stk4, Stk40, Stmp1, Stoml1,
Stoml2, Stt3b, STXBP3A, Sufu, Sulf2, Sumf2, Supt3, Surf1, Surf2, Susd6, Swap70, Sybu, Sycp2, Syn1, Syn3, Syngr1, Synj2, Synm, Sys1, Syt7, Sytl1, Tab1, Tada2b, Taf10, Taf11,
Taf1c, Tafa2, Tafa3, Tafa4, Tal2, Tamm41, Tap2, Tapbp, Tbc1d14, Tbc1d2, Tbc1d4, Tbc1d9, Tbc1d9b, Tbcd, Tbx18, Tbx3, Tbx3os2, Tcam1, Tcf25, Tchp, Tdrd12, Tecr, Tekt5, Tektl1, Tesk1,
Tex26, Tex261, Tfam, Tfap2a, Tfcp2l1, Tfeb, Tfip11, Tgfa, Tgfbr3, Tgm2, Thra, Thrb, Thsd7b, Thumpd1, Thumpd2, Tigd2, Timm8b, Timm9, Timp2, Tlcd3a, Tlcd5, Tle3, Tlr2, Tm9sf2, Tmco1,
Tmed4, Tmem106c, Tmem107, Tmem117, Tmem129, Tmem132b, Tmem132e, Tmem134, Tmem14a, Tmem150a, Tmem186, Tmem191, Tmem200a, Tmem201, Tmem203, Tmem220, Tmem234, Tmem242, Tmem268, Tmem270, Tmem44, Tmem65, Tmem74b, Tmem82, Tmod4,
Tnc, Tnfaip3, Tnfrsf11a, Tnfrsf1b, Tnfrsf21, Tnfrsf22, Tnr, Tnrc6b, Tnrc6c, Toe1, Tomm22, Tomm5, Top3b, Tor1aip1, Tor2a, Tpd52l1, Tph2, Tpm1, Tppp3, Trabd, Traf6, Tram1, Trappc5, Trav3-3, Trex1,
Triap1, Trib1, Trim14, Trim23, Trim24, Trim25, Trim69, Trmt112, Trmt6, Trmu, Trp53i11, Trpc3, Trpc4ap, Trrap, Tsfm, Tsga10, Tspan2os, Tspan5, Tsr1, Tsr2, Tstd3, Ttc34, Ttc5, Ttc7b, Ttll13,
Ttll4, Ttll6, Ttpal, Ttyh1, Tuba1a, Tubb2a, Tubgcp4, Twsg1, Txn2, Txnrd2, Tyk2, Tyw3, Ubald1, Ube2e3, Ube2i, Ube2l6, Ube2o, Ube2ql1, Ube2z, Ube3d, Ubl5, Ubqln4, Uchl5, Uckl1, Uevld,
Ugcg, Uggt2, Uimc1, Unc45a, Unc5c, Upf3a, Uqcc2, Uqcc5, Uqcrc1, Uqcrc2, Usb1, Usp2, Usp27x, Usp42, Usp9x, Utf1, Utp25, Utp6, Vamp5, Vcpkmt, Vgf, Vkorc1, Vldlr, Vopp1, Vps11,
Vps18, Vps35l, Vps36, Vps37d, Vps4a, Vsir, Vstm5, Vta1, Wdr18, Wdr41, Wdr70, Wdr90, Wfdc10, Wfs1, Wif1, Wipf2, Wnt1, Wnt11, Wnt5a, Wrap53, Wrnip1, Wwc2, Xkr8, Xrcc6, Xtbd1,
Xylb, Yae1d1, Ydjc, Ylpm1, Ythdf2, Ywhag, Ywhah, Zbtb33, Zbtb39, Zbtb45, Zc3h10, Zc3h12b, Zc3h14, Zc3h3, Zc3h7a, Zc3hav1l, Zcchc14, Zcchc24, Zcchc4, Zcwpw1, Zdhhc18, Zeb2, Zfc3h1, Zfp101, Zfp109,
Zfp113, Zfp180, Zfp184, Zfp2, Zfp212, Zfp219, Zfp28, Zfp280b, Zfp282, Zfp292, Zfp296, Zfp341, Zfp346, Zfp385a, Zfp385b, Zfp398, Zfp41, Zfp420, Zfp462, Zfp503, Zfp560, Zfp593, Zfp595, Zfp61, Zfp619,
Zfp637, Zfp638, Zfp639, Zfp647, Zfp68, Zfp704, Zfp746, Zfp747, Zfp763, Zfp764, Zfp770, Zfp783, Zfp786, Zfp862-ps, Zfp868, Zfp90, Znhit6, Znrf2, Zrsr2-ps1, Zscan29, Zyx, Zzz3
